# BMP receptor complex

Organism: Danio rerio
Source: Gene Ontology annotations
Aspect: cellular component
Evidence codes: IBA biological aspect of ancestor; IDA direct assay

A protein complex that acts as a receptor for bone morphogenetic proteins (BMPs); a homo- or heterodimer of type I and/or type II BMP receptor subunits.

Genes annotated directly (2):
- acvrl1 (activin A receptor like type 1): part of, IBA
- acvr1l (activin A receptor, type 1 like): part of, IDA PMID:19377468

Identifier: GO:0070724
Synonyms: bone morphogenetic protein receptor complex
Parent terms: is a plasma membrane signaling receptor complex
